Organism: Homo sapiens
Source: ChEA3 tissue library, breast
Content: genes co-expressed with the factor in samples of this tissue

Co-expressed genes (299):
TAAR8, MTCO1P31, OR10J3, RP11-735A19.2, C1QL4, OR2AM1P, NKX2-3, OR10J8P, RBM22P12, RP11-368M16.10, SOX30, HROB, PTTG2, R3HDM2P2, RP11-384B12.2, CAMKV, RTL1, RPS23P1, CFAP65, FDPSP6, OR52H2P, SLCO3A1, OR2AT2P, RP11-308N19.5, RCVRN,
OR13C7, MIX23P2, PRSS58, OR4S2, OR9M1P, C11orf42, RP11-468N14.6, OR5D3, MTND6P1, PIGPP2, AC008173.1, RP11-703P11.1, CTD-2533K21.3, MIPEPP2, RPA2P2, OR10AB1P, RPS15AP7, OR4C50P, OR7G15P, CTD-2620I22.2, RP11-548K12.12, OR10J1, RP1-127L4.10, RP11-432M8.1, GAPDHP34,
KCNJ18, CIMIP7, RP11-147B8.1, KCTD8, OR4C2P, UBQLN3, OR2M7, KCNQ4, ATG3P1, OR2S2, RP11-30P21.2, TPM3P3, AMELY, MTCO2P6, RP11-611O2.2, RP11-235D19.4, SIGLEC7, OR52Z1, MT1JP, DNAJC19P9, OR4D2, OR7E148P, HSPD1P14, GPR6, USF2,
RP11-125H8.1, LHX5, OR7G3, RP11-632K21.3, OR2F1, RNF157, IGLV8OR8-1, OR8T1P, PHYHIPL, MYLKP1, CCDC70, C16orf90, CACYBPP1, RP11-265B8.5, RP11-40H19.1, OR1L6, ABHD17AP4, OR1J1, CTD-2290P7.1, RP11-558F24.2, OR11H4, RP11-494M8.1, RP11-548K12.13, RBM17P3, NAB2,
HK2P1, BMS1P21, OR4D1, TSKS, DLG4, DUSP26, OR3A1, AP004289.2, COX6CP2, SLC10A4, NRXN1, FSHB, OR2T34, FAM27E3, NDUFS8, BTF3P11, ENO4, RP11-456N14.6, RP11-747I9.1, AC006026.9, OR4D7P, OR52N4, RPSAP44, OR2D2, RPL7P34,
GGT7, KCNG2, RP11-560I19.2, SLC16A6P1, RP1-142F18.2, GPR45, CCDC60, GRIN2D, CTNND2, DUX4L4, OR7C2, OR10J2P, EEF1A1P32, SYT2, KDM4E, FOXB2, BRD7P2, ZNF736P9Y, RP11-178D12.2, GJA8, CYP26A1, RP11-6L6.2, CTD-2613O8.1, PITPNM2, CACNA1I,
C22orf31, OR7A3P, NPM1P10, GRIN2A, NPM1P17, NYAP1, IFITM5, SIGLEC17P, FAM186B, RP11-452K12.6, MRPS11P1, HMX3, ISL2, AC108938.5, CTD-2270N23.1, OR52K2, BHLHE22, CNGA2, GTF3AP1, AP1B1P1, OR52U1P, RABEPKP1, HNRNPCP3, HNRNPCP7, RP11-306K13.1,
CTD-2054N24.1, LRFN1, SPRR2B, GRIK4, ASIC5, OR52K3P, PGAM1P5, AC092573.2, PGAM2, NDFIP1P1, KLF7P1, FEZF1, EEF1A1P33, RP11-173G21.1, SPATC1, AC115115.4, SERTM1, RP11-69L16.5, TTC9B, ADRA1A, VEZF1P1, TAF12, ULBP3, ARMC12, KLF7,
OR52E8, CCL15, FEV, CH507-210P18.3, SSU72L6, KLF16, MAP2K4P1, OR52E5, TRPM3, TRAV13-2, CRYBA1, DLL3, OR51D1, NAP1L5, SALL4P1, ACOD1, ARMH4, LSM7, SPRR2F, KRTAP4-1, SOX14, KCNMB2, SAP18P2, RP11-341A11.3, OR8C1P,
KRTAP4-9, RP11-347C18.4, PRKACG, RP3-348I23.3, RP11-249L12.1, AKAP3, OR2AT1P, RP11-358N4.3, RP11-973N13.2, IGHV1OR15-9, KDM3A, CCDC134, AAAS, RPL7AP6, ASXL1, AC005559.3, FMO6P, RP4-576H24.4, SST, MTCO1P6, AC012497.2, OR2T6, PPP1R2B, WRAP53, MT1M,
PABPC1L2A, HOXA6, HTR1B, CHTF8P1, ZSWIM9, TCP11X3P, RP11-15K19.2, ING1, FRZB, RP11-134E15.2, CD2BP2, RP11-497J7.1, OR5AP1P, NTRK3, OR1E3, OR11H7, ABCF2P1, TGFB1, GARIN2, TULP1, CTD-3162L10.5, PAPPA2, OR2T3, EEF1A1P42, VSX2,
FOXG1, CA15P2, DNAI1, RP11-241F15.5, EEF1A1P27, SIRPAP1, KRT2, CHODL, RPE65, TUBBP10, RXFP3, GLYATL1B, RHOH, UNC5CL, CFL1P4, RP11-401E5.2, PRDM13, KLK13, ZIC5, MYBPH, RP11-958N24.2, TMEM196, ALG1L15P, ATXN7L2

Transcription factor: OTX1 (orthodenticle homeobox 1)
